Relations of Homo sapiens HOXB8 in MSigDB transcription factor motif sets, through Pathway Commons

HOXB8 has its expression controlled by BPTF; CEBPD; CUX1; EGR1; EGR2; EGR3; EN1; FOXA1; FOXF2; FOXI1; FOXJ1; FOXN1; FOXO1; FOXO3; FOXO4; FOXQ1; GATA1; GFI1; HMGA1; HNF1A; HOXA4; HSF1; HSF2; IRF7; MAF.
HOXB8 has its expression controlled by MAFG; MECOM; MYB; NFE2L1; NHLH1; NR3C1; PAX4; PAX8; PBX1; PDX1; PITX2; POU1F1; POU2F1; POU3F1; POU3F2; RREB1; SP3; SPI1; SPZ1; SREBF1; TCF3; TEF; VDR; ZIC1; ZIC2.
HOXB8 has its expression controlled by ZIC3.